GO term: programmed cell death in response to reactive oxygen species
Species: Arabidopsis thaliana
Database: Gene Ontology annotations
Description: Cell death resulting from activation of endogenous cellular processes and occurring as a result of a reactive oxygen species stimulus. Reactive oxygen species include singlet oxygen, superoxide, and oxygen free radicals.
Identifier: GO:0097468
Synonyms: PCD in response to reactive oxygen species; reactive oxygen species-mediated PCD; reactive oxygen species-mediated programmed cell death
Parent terms: is a programmed cell death; part of cellular response to reactive oxygen species
Child terms with annotated genes: singlet oxygen-mediated programmed cell death (5); hydrogen peroxide-mediated programmed cell death (2)
Aspect: biological process
Evidence codes: IMP mutant phenotype

Genes annotated directly (2):
- GP ALPHA 1 (G protein alpha subunit 1): acts upstream of or within, IMP PMID:15705948
- MSL10 (mechanosensitive channel of small conductance-like 10): acts upstream of or within, IMP PMID:25052715

Further genes annotated to more specific terms (7):
AT3G13610, AT3G23020, AT5G55580, CRY1, EX1, EX2, MC8
